Organism: Mus musculus
Source: miEAA, GO Annotations indirect mature

microRNAs (3):
- mmu-let-7b-5p
- mmu-miR-15a-5p
- mmu-miR-30e-5p

microRNA set: AF-2 domain binding (GO:0050682)
